Gene set: Congenital pulmonary alveolar proteinosis
Species: Homo sapiens
Database: Enrichr library Rare Diseases AutoRIF Gene Lists
Set type: genes associated with a disease
Resource: https://amp.pharm.mssm.edu/geneshot/

Genes (12):
ABCA3 CD34 CSF2RA CSF3R EFS F3 FGFR2 FOXF1 POLE SFTPB SHOX TBX4
